Organism: Homo sapiens
Source: miEAA, miRPathDB Reactome mature

microRNAs (27):
hsa-miR-16-5p hsa-miR-149-5p hsa-miR-92a-3p hsa-miR-331-3p hsa-miR-1250-5p hsa-miR-193b-3p hsa-miR-615-3p hsa-miR-18a-3p hsa-miR-760 hsa-miR-652-3p hsa-miR-505-5p hsa-miR-766-3p hsa-miR-296-3p hsa-miR-450a-5p hsa-miR-31-5p hsa-miR-4477a hsa-miR-744-5p hsa-miR-4474-5p hsa-miR-585-3p hsa-miR-324-3p hsa-miR-186-5p hsa-miR-4433a-5p hsa-miR-484 hsa-miR-1180-3p hsa-miR-100-5p
hsa-miR-125b-5p hsa-miR-99a-5p

microRNA set: rRNA processing in the nucleus and cytosol
